Organism: Rattus norvegicus
Source: Gene Ontology annotations
Aspect: biological process
Evidence codes: IBA biological aspect of ancestor; IEA electronic annotation; IEP expression pattern; ISO sequence orthology

Genes annotated directly (33):
- Dchs1 (dachsous cadherin-related 1): acts upstream of or within, ISO | involved in, IEA
- Cyp1a1 (cytochrome P450, family 1, subfamily a, polypeptide 1): involved in, IEP PMID:12162855
- Nr1h4 (nuclear receptor subfamily 1, group H, member 4): involved in, IEP PMID:11984532
- Tgfbr1 (transforming growth factor, beta receptor 1): involved in, IEP PMID:12815632
- Tgfb1 (transforming growth factor, beta 1): involved in, IEP PMID:12815632; IEA
- Pdgfa (platelet derived growth factor subunit A): acts upstream of or within, ISO | involved in, ISO
- Tk1 (thymidine kinase 1): involved in, IEP PMID:6701043
- Cd36l1 (CD36 molecule like 1): involved in, IEP PMID:11595646
- Thra (thyroid hormone receptor alpha): involved in, IEP PMID:17496154
- Tgfb2 (transforming growth factor, beta 2): involved in, IEP PMID:12815632; IEA
- Dchs2 (dachsous cadherin-related 2): involved in, IEA
- Col3a1 (collagen type III alpha 1 chain): acts upstream of or within, ISO | involved in, ISO
- Chd8 (chromodomain helicase DNA binding protein 8): acts upstream of or within, ISO | involved in, IBA; ISO
- Nr1h3 (nuclear receptor subfamily 1, group H, member 3): involved in, IEP PMID:17341476
- Cd36 (CD36 molecule): involved in, IEP PMID:11595646
- Slc4a2 (solute carrier family 4 member 2): involved in, IEP PMID:8770049
- Nat2 (N-acetyltransferase 2): involved in, IEP PMID:18799802
- Pkd1 (polycystin 1, transient receptor potential channel interacting): involved in, IEA; ISO
- Muc4 (mucin 4, cell surface associated): involved in, IEP PMID:15389518
- Tgfb3 (transforming growth factor, beta 3): involved in, IEP PMID:12815632; IEA
- Nts (neurotensin): involved in, IEP PMID:8571204
- Ccnb1 (cyclin B1): involved in, IEP PMID:17692466
- Foxf1 (forkhead box F1): involved in, IEA; ISO
- LOC134486712 (platelet glycoprotein 4-like): involved in, IEP PMID:11595646
- Ep300 (EP300 lysine acetyltransferase): involved in, IEP PMID:17916272
- Cdx2 (caudal type homeo box 2): involved in, IBA
- Tgfbr2 (transforming growth factor, beta receptor 2): involved in, IEP PMID:12815632
- Ckmt1 (creatine kinase, mitochondrial 1): involved in, IEP PMID:8086475
- Fat4 (FAT atypical cadherin 4): acts upstream of or within, ISO | involved in, IEA
- Ihh (Indian hedgehog signaling molecule): involved in, IEA
- Shh (sonic hedgehog signaling molecule): involved in, IEA
- Cdx4 (caudal type homeo box 4): involved in, IBA
- Oxtr (oxytocin receptor): involved in, IEP PMID:19003903

Genes annotated directly: involved in, ISO (5):
Nkx2-6, Cobl, Npr2, Kit, Clmp

Genes annotated directly: acts upstream of or within, ISO (21):
- Cckbr (cholecystokinin B receptor)
- Cldn18 (claudin 18)
- Nkx2-2 (NK2 homeobox 2)
- Fabp1 (fatty acid binding protein 1)
- Fgfr2 (fibroblast growth factor receptor 2)
- Dicer1 (dicer 1 ribonuclease III)
- Alx4 (ALX homeobox 4)
- Muc19 (mucin 19, oligomeric)
- Myocd (myocardin)
- Pdx1 (pancreatic and duodenal homeobox 1)
- Rcbtb2 (RCC1 and BTB domain containing protein 2)
- Nkx2-3 (NK2 homeobox 3)
- Smo (smoothened, frizzled class receptor)
- Mixl1 (Mix paired-like homeobox 1)
- Nfe2l2 (NFE2 like bZIP transcription factor 2)
- Lgr4 (leucine-rich repeat-containing G protein-coupled receptor 4)
- Rb1 (RB transcriptional corepressor 1)
- Pdgfc (platelet derived growth factor C)
- Fgf10 (fibroblast growth factor 10)
- Ugt1a1 (UDP glucuronosyltransferase family 1 member A1)
- Hrh2 (histamine receptor H 2)

Further genes annotated to more specific terms (116):
- Acvr2b (activin A receptor type 2B)
- Ada (adenosine deaminase)
- Agr2 (anterior gradient 2, protein disulphide isomerase family member)
- Aldh1a1 (aldehyde dehydrogenase 1 family, member A1)
- Aldh1a2 (aldehyde dehydrogenase 1 family, member A2)
- Arg2 (arginase 2)
- Arx (aristaless related homeobox)
- Ascl1 (achaete-scute family bHLH transcription factor 1)
- Asl (argininosuccinate lyase)
- Ass1 (argininosuccinate synthase 1)
- Bcl2 (BCL2, apoptosis regulator)
- C1galt1 (core 1 synthase, glycoprotein-N-acetylgalactosamine 3-beta-galactosyltransferase, 1)
- Casp1 (caspase 1)
- Cbfa2t2 (CBFA2/RUNX1 partner transcriptional co-repressor 2)
- Ccdc39 (coiled-coil domain 39 molecular ruler complex subunit)
- Ccdc40 (coiled-coil domain 40 molecular ruler complex subunit)
- Cdh1 (cadherin 1)
- Cdkn1a (cyclin-dependent kinase inhibitor 1A)
- Cfc1 (cryptic, EGF-CFC family member 1)
- Chrd (chordin)
- Cps1 (carbamoyl-phosphate synthase 1)
- Crkl (CRK like proto-oncogene, adaptor protein)
- Ctnnb1 (catenin beta 1)
- Dab1 (DAB adaptor protein 1)
- Dact1 (dishevelled-binding antagonist of beta-catenin 1)
- Dnaaf1 (dynein, axonemal, assembly factor 1)
- Dnaaf19 (dynein axonemal assembly factor 19)
- Ednrb (endothelin receptor type B)
- Egfr (epidermal growth factor receptor)
- Epb41l5 (erythrocyte membrane protein band 4.1 like 5)
- Ephb3 (Eph receptor B3)
- Ext1 (exostosin glycosyltransferase 1)
- Fgf9 (fibroblast growth factor 9)
- Fgfr3 (fibroblast growth factor receptor 3)
- Filip1l (filamin A interacting protein 1-like)
- Foxe1 (forkhead box E1)
- Foxf2 (forkhead box F2)
- Foxp4 (forkhead box P4)
- Gata4 (GATA binding protein 4)
- Gata5 (GATA binding protein 5)
- Gata6 (GATA binding protein 6)
- Gli2 (GLI family zinc finger 2)
- Gli3 (GLI family zinc finger 3)
- Hif1a (hypoxia inducible factor 1 subunit alpha)
- Hlx (H2.0-like homeobox)
- Hmgcs2 (3-hydroxy-3-methylglutaryl-CoA synthase 2)
- Hnf1b (HNF1 homeobox B)
- Hoxa13 (homeo box A13)
- Hoxa5 (homeo box A5)
- Hoxd13 (homeo box D13)
- Id2 (inhibitor of DNA binding 2)
- Ift172 (intraflagellar transport 172)
- Il18 (interleukin 18)
- Il6st (interleukin 6 cytokine family signal transducer)
- Kcnq1 (potassium voltage-gated channel subfamily Q member 1)
- Klf5 (KLF transcription factor 5)
- Megf8 (multiple EGF-like-domains 8)
- Mir203 (microRNA 203)
- Mir7-1 (microRNA 7-1)
- Mir7-2 (microRNA 7-2)
- Myb (MYB proto-oncogene, transcription factor)
- Nckap1 (NCK-associated protein 1)
- Nipbl (NIPBL, cohesin loading factor)
- Nkx3-2 (NK3 homeobox 2)
- Nodal (nodal growth differentiation factor)
- Notch1 (notch receptor 1)
- Nphp3 (nephrocystin 3)
- Otc (ornithine transcarbamylase)
- Ovol2 (ovo-like zinc finger 2)
- Pcsk5 (proprotein convertase subtilisin/kexin type 5)
- Pdgfra (platelet derived growth factor receptor alpha)
- Percc1 (proline and glutamate rich with coiled coil 1)
- Pitx2 (paired-like homeodomain 2)
- Pkdcc (protein kinase domain containing, cytoplasmic)
- Prdm1 (PR/SET domain 1)
- Ptk6 (protein tyrosine kinase 6)
- Rarb (retinoic acid receptor, beta)
- Rarres2 (retinoic acid receptor responder 2)
- Reg1a (regenerating family member 1 alpha)
- Reg3b (regenerating family member 3 beta)
- Reln (reelin)
- Rxra (retinoid X receptor alpha)
- Sall1 (spalt-like transcription factor 1)
- Sav1 (salvador family WW domain containing protein 1)
- Sct (secretin)
- Sfrp1 (secreted frizzled-related protein 1)
- Sfrp2 (secreted frizzled-related protein 2)
- Sfrp5 (secreted frizzled-related protein 5)
- Shox2 (SHOX homeobox 2)
- Si (sucrase-isomaltase)
- Six2 (SIX homeobox 2)
- Smad2 (SMAD family member 2)
- Smad3 (SMAD family member 3)
- Sox10 (SRY-box transcription factor 10)
- Sox11 (SRY-box transcription factor 11)
- Sox17 (SRY-box transcription factor 17)
- Spdef (SAM pointed domain containing ets transcription factor)
- Src (SRC proto-oncogene, non-receptor tyrosine kinase)
- Stra6 (signaling receptor and transporter of retinol STRA6)
- Stx2 (syntaxin 2)
- Tcf21 (transcription factor 21)
- Tcf7 (transcription factor 7)
- Tcf7l2 (transcription factor 7 like 2)
- Tigar (TP53 induced glycolysis regulatory phosphatase)
- Tmigd1 (transmembrane and immunoglobulin domain containing 1)
- Tnf (tumor necrosis factor)
- Tp63 (tumor protein p63)
- Tp73 (tumor protein p73)
- Tyms (thymidylate synthetase)
- Vangl2 (VANGL planar cell polarity protein 2)
- Vps52 (VPS52 subunit of GARP complex)
- Wnt11 (Wnt family member 11)
- Wnt5a (Wnt family member 5A)
- Yap1 (Yes1 associated transcriptional regulator)
- Yipf6 (Yip1 domain family, member 6)
- Zic3 (Zic family zinc finger 3)

GO term: digestive tract development
The process whose specific outcome is the progression of the digestive tract over time, from its formation to the mature structure. The digestive tract is the anatomical structure through which food passes and is processed.
Identifier: GO:0048565
Parent terms: is a tube development; is a animal gross anatomical part developmental process; part of digestive system development
Child terms with annotated genes: ectodermal digestive tract development (2); midgut development (20); digestive tract mesoderm development (1); enteric smooth muscle cell differentiation (1); digestive tract morphogenesis (56); embryonic digestive tract development (36); pharynx development (4); intestinal epithelial cell differentiation (29); hindgut development (11); stomach development (4); determination of digestive tract left/right asymmetry (7)
